# ZNF324 (zinc finger protein 324)

Organism: Homo sapiens
Source: ChEA3 tissue library, innate immunity
Content: genes co-expressed with the factor in samples of this tissue

Co-expressed genes (300):
ZNF416, PPRC1, NXT1, NOC4L, CAPN15, NUTM2G, E4F1, INO80B, AGAP6, RPUSD1, UBE2I, BID, ZNF668, UQCC4, DHX34, BYSL, APBA3, FIZ1, PTRH2, NPLOC4, BRPF1, RPL27, RPL18A, EIF3D, DDX56,
ZNF202, TRMT1, UXT, ZNF317, FAU, RPL29, FBXL12, RPL18, ATAD3B, ZNF598, ADRM1, DDX28, OR7E38P, MRPS2, OST4, CTDP1, PUS1, HGS, RPS11, CLDN15, CSNK2B, ASTE1, PHF5A, THOC6, PHRF1,
ZNF513, MRPS12, ZNF526, ATG101, WRAP73, PCNX3, TRMT2A, NOB1, INTS11, MAP2K7, GRPEL1, E2F4, ATG4B, ERVK3-1, UBIAD1, PHB2, POLR3E, REXO1, USP36, HSF1, ATXN7L2, ZNF256, PMM2, MUS81, EMD,
SLC10A3, CACTIN, RACK1, GPN2, RAB40C, RPS15, BCL7B, NADSYN1, ZNF597, BOP1, FBRS, ICOSLG, RPL12, ZNF584, ATF4, BIN3, RPL37A, FDPSP7, PNO1, KLF16, CTU2, RNF126, RPS7, CLK2, ARAF,
EEF1B2, RPS13, NOL12, POLR1D, RPL17, UBALD1, RNPS1, TIMM50, ZNF764, KDM8, UBA52, ZNF787, FASTKD4, MED15, ZNF671, ZNF335, DUS1L, EWSR1, DUS3L, MAFK, HMGN2P11, IRF2BP1, DOT1L, SGF29, SNRPA,
AC006011.4, LY6G5B, JMJD4, ZBTB45, CRTC2, AIMP2, NHLRC1, ZXDC, DCAF4, EIF3G, SRSF2, TAF6L, ZNF646, FIP1L1, ZNF746, CRLF1, PPAN, SNAPC4, PUS3, TEPSIN, ZNF14, YJU2B, PRR14, ZNF581, RPL31,
ARFGAP2, ZBTB9, TIMM9, PRR22, IMP4, RAD23A, PMS2P3, FBXL6, ZBTB7A, C18ORF21, EIF2B5, RFX1, LRRC14, RP3-461F17.3, TPM3P9, KEAP1, SLC25A6, RPL30, PDF, ZNF222, ASB6, TIMM17B, JARID2, RPS10, EXOSC4,
QRICH1, PSMG1, TIMM23, RPS2, EIF3I, FBRSL1, RP11-798K23.5, PPP1R35, CHFR, CHCHD2, DAZAP1, KTI12, POLR2C, RPS6KB2, RPL10A, EIF1AD, POLG, ZNF593, RPL27A, WDR33, CTD-2345M20.2, DDX39A, RPL23A, PSMB4, FDXACB1,
RBM15B, TOR2A, RPP38, FBL, TAF10, SETD1A, SLC25A33, POP4, SAP30BP, ZSWIM8, EIF6, KMT2B, PSD4, RP11-325L12.3, ZNF580, SLC25A39, SARS2, MBD1, SPSB2, NGDN, R3HDM4, MOGS, FLAD1, RPL37, RPL28,
OTUD5, RANBP3, OPA3, ZNF511, MED27, SMG5, FBXO46, RPS16, MRPL38, JMJD8, MYO7B, YY1AP1, RTRAF, RPL24, TPT1, LGI4, CCDC71, CHRAC1, NSDHL, DCAF13P3, RP11-486B10.4, CEL, ZSCAN9, LYAR, RPS5,
RPF2, AC004057.1, SEC61B, RP11-812I20.2, RPL21, UBL7, ARHGDIA, HAX1, PSMA5, DXO, RRP1, TMEM191A, COPE, SUPT4H1, ZNF324B, PRCC, RPL23, GUCD1, UBE2J2, GFUS, SRRT, RPL38, MRPL2, CYC1, MUL1,
ZNF17, PER2, POLR2J4, METTL26, EXD3, ZNF384, NPM3, EIF2B4, PQBP1, C19orf48P, NOP58, GSK3A, GATAD2A, RPS17, PISD, NOL6, EIF4A1, UFD1, CDK9, PI4KB, ADM5, SSR2, UQCRFS1, RAMACL, MRPL4
